abnormality of the adrenal glands
Homo sapiens, Harmonizome dataset GWASdb SNP-Phenotype Associations

Abnormality of the adrenal glands, i.e., of the endocrine glands located at the top of the kindneys. (Human Phenotype Ontology, HP_0000834)

Link: http://jjwanglab.org/gwasdb/gwasdb2/gwasdb2/go_trait/HP:0000834
Set type: phenotype
Association: gene-phenotype associations by manual GWAS curation
Measurement: genetic association by data aggregation from genome-wide association and other genetic association studies

Genes (17):
ZKSCAN5, ZNF789, ZNF655, CPSF4, ZCWPW1, PVRIG, SULT2A1, ZBED8L, ATP5MF, PTCD1, CYP3A5, ARPC1A, MCM7, TRIM4, CRX, PILRB, CYP2C8
